GO term: regulation of toll-like receptor 4 signaling pathway
Species: Macaca mulatta
Database: Gene Ontology annotations
Description: Any process that modulates the frequency, rate, or extent of toll-like receptor 4 signaling pathway.
Identifier: GO:0034143
Synonyms: regulation of TLR4 signaling pathway; regulation of toll-like receptor 4 signalling pathway
Parent terms: is a regulation of pattern recognition receptor signaling pathway
Regulates: regulates toll-like receptor 4 signaling pathway
Child terms with annotated genes: negative regulation of toll-like receptor 4 signaling pathway (9); positive regulation of toll-like receptor 4 signaling pathway (12)
Aspect: biological process
Evidence codes: IEA electronic annotation

Genes annotated directly (3):
- APPL2 (adaptor protein, phosphotyrosine interacting with PH domain and leucine zipper 2): involved in, IEA
- PIK3R1 (phosphoinositide-3-kinase regulatory subunit 1): involved in, IEA
- APPL1 (adaptor protein, phosphotyrosine interacting with PH domain and leucine zipper 1): involved in, IEA

Further genes annotated to more specific terms (21):
- BPIFB1 (BPI fold containing family B member 1)
- CD14 (CD14 molecule)
- CD36 (CD36 molecule)
- DAB2IP (DAB2 interacting protein)
- F2RL1 (F2R like trypsin receptor 1)
- IFI35 (interferon induced protein 35)
- LBP (lipopolysaccharide binding protein)
- LTF (lactotransferrin)
- LYN (LYN proto-oncogene, Src family tyrosine kinase)
- MFHAS1 (multifunctional ROCO family signaling regulator 1)
- NR1D1 (nuclear receptor subfamily 1 group D member 1)
- NR1H3 (nuclear receptor subfamily 1 group H member 3)
- PTPN22 (protein tyrosine phosphatase non-receptor type 22)
- RAB7B (RAB7B, member RAS oncogene family)
- SQSTM1 (sequestosome 1)
- TAX1BP1 (Tax1 binding protein 1)
- TIRAP (TIR domain containing adaptor protein)
- TREM2 (triggering receptor expressed on myeloid cells 2)
- TRIM32 (tripartite motif containing 32)
- WDFY1 (WD repeat and FYVE domain containing 1)
- ZNRF1 (zinc and ring finger 1)
